ARPC4 (Homo sapiens): relations recorded in MSigDB transcription factor motif sets

ARPC4 has its expression controlled by ELK1; GABPA; GABPB2; SP1; SRF; TFAP2A; TFAP2C.